14555994-Table1
Homo sapiens, Harmonizome dataset GeneSigDB Published Gene Signatures

Study: PMID:14555994
Link: http://genesigdb.org/genesigdb/signaturedetail.jsp?signatureId=14555994-Table1
Set type: PubMedID
Association: gene-PubMedID associations by PubMedID of publication reporting gene signature
Measurement: association by data aggregation

Genes (23):
GSTA3 SLC22A8 DDX47 PLOD2 VEGFA IGFBP3 PLIN2 ENPEP SLC2A5 ANGPTL4 GSTA2 TMEM37 CYP2J2 CALB1 KRT6A LIF PDK4 SGK1 NAT8 C4A CXCL14 RGS1 RBP5
